Organism: Saccharomyces cerevisiae S288C
Source: Gene Ontology annotations
Aspect: molecular function
Evidence codes: IDA direct assay; IEA electronic annotation; ISS sequence or structural similarity

Genes annotated directly (2):
- DDI2: enables, IDA PMID:25847245; IEA
- DDI3: enables, IDA PMID:25847245; IEA; ISS

GO term: cyanamide hydratase activity
Catalysis of the reaction: urea = cyanamide + H2O.
Identifier: GO:0018820
Parent terms: is a hydro-lyase activity
